Relations of Homo sapiens ASAP1 in curated interaction databases, through Pathway Commons

ASAP1 interacts with ABL1 (IntAct) [PMID 17474147]; ACAD9 (BioGRID) [PMID 35831314]; ADD3 (BioGRID) [PMID 35831314]; APC (IntAct/BioGRID) [PMID 18786926, 20509626]; ARAP3 (BioGRID) [PMID 15090612]; ARF1 (BioGRID/HPRD) [PMID 16223492, 16332543]; ARF6 (BioGRID) [PMID 16527809, 18094045]; ARHGAP12 (IntAct/BioGRID) [PMID 32203420, 33961781]; ARHGAP9 (BioGRID) [PMID 32203420]; ARHGEF2 (BioGRID) [PMID 21352810]; ASAP3 (IntAct/BioGRID) [PMID 28514442, 33961781]; ASPSCR1 (BioGRID) [PMID 35831314]; BICD2 (BioGRID) [PMID 28718761]; CBL (IntAct/BioGRID/HPRD) [PMID 17255943]; CBLB (IntAct/BioGRID) [PMID 17255943]; CBX4 (IntAct) [PMID 21282530]; CD2AP (IntAct/BioGRID) [PMID 15632162, 31413325]; CDH1 (BioGRID) [PMID 25468996]; CRK (BIND/IntAct/BioGRID) [PMID 9819391, 15719014, 17474147, 19380743, 31980649, 33961781]; CRKL (BioGRID) [PMID 33961781]; CTTN (BIND/IntAct/BioGRID) [PMID 12672817, 15719014, 16636290, 17255943, 17893324, 35831314]; CWC27 (BioGRID) [PMID 35831314]; DDR2 (IntAct/BioGRID) [PMID 35384245]; DLG1 (IntAct) [PMID 16636290]; DNAJB6 (IntAct/BioGRID) [PMID 23414517].
ASAP1 interacts with ELAVL1 (BioGRID) [PMID 19322201]; EXOC1 (IntAct) [PMID 31413325]; EXOC6B (BioGRID) [PMID 35831314]; EZR (IntAct/BioGRID) [PMID 29568061]; FCHSD1 (BioGRID) [PMID 19041431]; FGFR1 (IntAct/BioGRID) [PMID 35384245]; FGFR4 (IntAct/BioGRID) [PMID 35384245]; FYN (IntAct) [PMID 16636290, 17474147]; GRAP2 (IntAct) [PMID 16636290]; GRB2 (IntAct/BioGRID) [PMID 17474147, 19380743, 20936779, 21706016, 21988832, 28514442 and 2 more]; HCK (IntAct/HPRD) [PMID 12029088, 16636290]; HDGFL3 (BioGRID) [PMID 35831314]; HSPA1A (BioGRID) [PMID 32687490]; HSPA1B (BioGRID) [PMID 32687490]; HSPA7 (BioGRID) [PMID 32687490]; ITSN1 (BIND) [PMID 15719014]; KTN1 (BioGRID) [PMID 35831314]; LRRK1 (BioGRID) [PMID 20697350]; MKRN2 (BioGRID) [PMID 32460013]; MYC (BioGRID) [PMID 29467282]; NCK1 (IntAct) [PMID 16636290, 17474147]; NCK2 (IntAct/BioGRID) [PMID 26186194, 28514442, 33961781]; NHSL3 (BioGRID) [PMID 33961781]; NPHP1 (IntAct) [PMID 16636290]; NTRK1 (BioGRID) [PMID 25921289].
ASAP1 interacts with PACSIN1 (BioGRID) [PMID 19041431]; PACSIN2 (IntAct/BioGRID) [PMID 16636290, 19041431]; PACSIN3 (BIND/BioGRID/HPRD) [PMID 15719014, 19041431]; PDHA1 (BioGRID) [PMID 35831314]; PEAK3 (BioGRID) [PMID 35192416]; PIK3R1 (IntAct) [PMID 17474147]; PLCG1 (IntAct) [PMID 17474147]; PSTPIP1 (IntAct) [PMID 16636290]; PTK2 (BioGRID/HPRD) [PMID 12058076, 15632162, 17893324, 18786926, 34079125]; PTK2B (HPRD) [PMID 12771146]; PTPN12 (IntAct/BioGRID) [PMID 27880917]; PXN (IntAct/BioGRID/HPRD) [PMID 12149250, 15632162, 16636290, 35831314]; RAB11FIP1 (BioGRID) [PMID 18685082]; RAB11FIP2 (BioGRID) [PMID 18685082]; RAB11FIP3 (BioGRID) [PMID 18685082]; RAC1 (BioGRID) [PMID 31871319]; RAC3 (BioGRID) [PMID 31871319]; REPS2 (HPRD) [PMID 12149250]; RNF113A (BioGRID) [PMID 35819319]; RPA3 (BioGRID) [PMID 35831314]; SH3GL2 (IntAct) [PMID 16636290]; SH3KBP1 (BIND/IntAct/BioGRID/HPRD) [PMID 15090612, 15719014, 17255943, 19531213, 28514442, 31980649 and 1 more]; SNX9 (IntAct) [PMID 16636290]; SRC (IntAct/BioGRID/HPRD) [PMID 9819391, 16636290, 17474147]; SSH3 (BioGRID) [PMID 35831314].
ASAP1 interacts with STAM (IntAct) [PMID 16636290]; STAU1 (BioGRID) [PMID 35831314]; STT3B (IntAct) [PMID 35384245]; TEC (IntAct) [PMID 16636290]; TRIM25 (BioGRID) [PMID 29117863]; TRIM67 (BioGRID) [PMID 36215168]; TRIP10 (BioGRID) [PMID 19041431]; TYRO3 (BioGRID) [PMID 35384245]; UBC (IntAct) [PMID 17255943]; VIRMA (BioGRID) [PMID 29507755].
ASAP1 is in a complex with CTTN (CORUM) [PMID 15719014]; PXN (CORUM) [PMID 15719014].